spindle
Sus scrofa, Gene Ontology annotations

The array of microtubules and associated molecules that forms between opposite poles of a eukaryotic cell during mitosis or meiosis and serves to move the duplicated chromosomes apart.

Identifier: GO:0005819
Parent terms: is a intracellular membraneless organelle; part of microtubule cytoskeleton
Child terms with annotated genes: spindle pole (139); aster (9); spindle microtubule (55); spindle midzone (35); MMXD complex (4); mitotic spindle (112); meiotic spindle (13)
Aspect: cellular component
Evidence codes: IBA biological aspect of ancestor; IEA electronic annotation; ISS sequence or structural similarity

Genes annotated directly (5):
- A0A287AAJ8: colocalizes with, IBA | located in, IEA
- TPX2 (TPX2 microtubule nucleation factor): is active in, IEA | located in, IEA
- JTB (jumping translocation breakpoint): colocalizes with, IBA | located in, IEA
- CSNK1A1 (casein kinase 1 alpha 1): located in, IEA; ISS
- MYC (MYC proto-oncogene, bHLH transcription factor): located in, ISS

Genes annotated directly: is active in, IBA (5):
- CLTC (clathrin heavy chain)
- EMD (emerin)
- TUBG2 (tubulin gamma 2)
- SAC3D1 (SAC3 domain containing 1)
- KIF2C (kinesin family member 2C)

Genes annotated directly: is active in, IBA | located in, IEA (13):
KIF2A, HEPACAM2, MZT1, SPICE1, PRC1, CCSAP, FBXO5, KIF2B, SPAST, KATNA1, LOC100153925, KATNAL1, KATNAL2

Genes annotated directly: located in, IEA (113):
- RACGAP1 (Rac GTPase activating protein 1)
- SIRT2 (sirtuin 2)
- RPS3 (ribosomal protein S3)
- SNCG (synuclein gamma)
- LIMK2 (LIM domain kinase 2)
- CDC42 (cell division cycle 42)
- ANAPC5 (anaphase promoting complex subunit 5)
- KBTBD8 (kelch repeat and BTB domain containing 8)
- LATS1 (large tumor suppressor kinase 1)
- MAPK1 (mitogen-activated protein kinase 1)
- DAPK3 (death associated protein kinase 3)
- NME7 (NME/NM23 family member 7)
- PIN4 (peptidylprolyl cis/trans isomerase, NIMA-interacting 4)
- RIF1 (replication timing regulatory factor 1)
- ACOT13 (acyl-CoA thioesterase 13)
- INCENP (inner centromere protein)
- NUDC (nuclear distribution C, dynein complex regulator)
- ARL8B (ADP ribosylation factor like GTPase 8B)
- ANKRD53 (ankyrin repeat domain 53)
- ANAPC7 (anaphase promoting complex subunit 7)
- KIF18A (kinesin family member 18A)
- BCL2L10 (BCL2 like 10)
- SKA2 (spindle and kinetochore associated complex subunit 2)
- MAD2L2 (mitotic arrest deficient 2 like 2)
- KATNB1 (katanin regulatory subunit B1)
- HSPB1 (heat shock protein family B (small) member 1)
- HAUS1 (HAUS augmin like complex subunit 1)
- MMS19 (MMS19 homolog, cytosolic iron-sulfur assembly component)
- CIAO2B (cytosolic iron-sulfur assembly component 2B)
- ECT2 (epithelial cell transforming 2)
- CRMP1 (collapsin response mediator protein 1)
- CSNK1D (casein kinase 1 delta)
- MYH9 (myosin heavy chain 9)
- MAP2K5 (mitogen-activated protein kinase kinase 5)
- ARHGEF2 (Rho/Rac guanine nucleotide exchange factor 2)
- SKA3 (spindle and kinetochore associated complex subunit 3)
- CCAR2 (cell cycle and apoptosis regulator 2)
- A0A287AFW9
- KLHL22 (kelch like family member 22)
- KIF15 (kinesin family member 15)
- DCTN1 (dynactin subunit 1)
- SKA1 (spindle and kinetochore associated complex subunit 1)
- CEP170 (centrosomal protein 170)
- KIF20A (kinesin family member 20A)
- SHCBP1 (SHC binding and spindle associated 1)
- HMMR (hyaluronan mediated motility receptor)
- TPR (translocated promoter region, nuclear basket protein)
- ATM (ATM serine/threonine kinase)
- ZW10 (zw10 kinetochore protein)
- LEMD2 (LEM domain nuclear envelope protein 2)
- ARL3 (ADP ribosylation factor like GTPase 3)
- ASPM (assembly factor for spindle microtubules)
- CLASP2 (cytoplasmic linker associated protein 2)
- ATAT1 (alpha tubulin acetyltransferase 1)
- AURKB (aurora kinase B)
- AGBL5 (AGBL carboxypeptidase 5)
- KIF20B (kinesin family member 20B)
- DCUN1D5 (defective in cullin neddylation 1 domain containing 5)
- KIF11 (kinesin family member 11)
- KIF18B (kinesin family member 18B)
- EML3 (EMAP like 3)
- SEPTIN2 (septin 2)
- NEDD9 (neural precursor cell expressed, developmentally down-regulated 9)
- CDC27 (cell division cycle 27)
- LATS2 (large tumor suppressor kinase 2)
- KIF16B (kinesin family member 16B)
- KLHL42 (kelch like family member 42)
- NDEL1 (nudE neurodevelopment protein 1 like 1)
- CBX1 (chromobox 1)
- BUB1B (BUB1 mitotic checkpoint serine/threonine kinase B)
- NUSAP1 (nucleolar and spindle associated protein 1)
- DCTN3 (dynactin subunit 3)
- TERF1 (telomeric repeat binding factor 1)
- KIFC1 (kinesin family member C1)
- SACK1D (scaffolding CK1 anchoring protein D)
- CCDC69 (coiled-coil domain containing 69)
- AURKC (aurora kinase C)
- CLASP1 (cytoplasmic linker associated protein 1)
- CAPN6 (calpain 6)
- HASPIN (histone H3 associated protein kinase)
- TBCK (TBC1 domain containing kinase)
- INO80 (INO80 complex ATPase subunit)
- CCDC66 (coiled-coil domain containing 66)
- CDC6 (cell division cycle 6)
- DIAPH1 (diaphanous related formin 1)
- PKHD1 (PKHD1 ciliary IPT domain containing fibrocystin/polyductin)
- EML4 (EMAP like 4)
- FLCN (folliculin)
- NR3C1 (nuclear receptor subfamily 3 group C member 1)
- RCC2 (regulator of chromosome condensation 2)
- WNK1 (WNK lysine deficient protein kinase 1)
- KIF22 (kinesin family member 22)
- RB1 (RB transcriptional corepressor 1)
- PAFAH1B1 (platelet activating factor acetylhydrolase 1b regulatory subunit 1)
- KIF23 (kinesin family member 23)
- NDE1 (nudE neurodevelopment protein 1)
- SPECC1L (sperm antigen with calponin homology and coiled-coil domains 1 like)
- CYLD (CYLD lysine 63 deubiquitinase)
- SHCBP1L (SHC binding and spindle associated 1 like)
- CSNK1E (casein kinase 1 epsilon)
- CENPF (centromere protein F)
- SBDS (SBDS ribosome maturation factor)
- PLK1 (polo like kinase 1)
- RGS14 (regulator of G protein signaling 14)
- KPNA7 (karyopherin subunit alpha 7)
- DIDO1 (death inducer-obliterator 1)
- AFG2B (AFG2 AAA ATPase homolog B)
- MAP1S (microtubule associated protein 1S)
- SEPTIN7 (septin 7)
- KLHL21 (kelch like family member 21)
- BIRC5 (baculoviral IAP repeat containing 5)
- AFG2A (AFG2 AAA ATPase homolog A)
- CTDP1 (CTD phosphatase subunit 1)

Further genes annotated to more specific terms (176):
CHMP6, SMC6, NEK7, CEP57L1, RAE1, WDR62, CEP44, INPPL1, CAPG, BORA, TADA3, CHMP5, FBF1, TUBB, TACC2, WDR73, TUBGCP3, RMDN3, CDC7, YEATS2, FAM110A, CHMP2A, DLGAP5, NEIL2, GPSM2,
TBCCD1, TUBB4A, CEP295, AAAS, DCDC2, F1SMH1, BRCC3, DYNLT2B, CKAP5, CEP89, CDC14B, BEX4, HAUS7, CCDC57, TPT1, VPS4B, CCDC117, MAPKBP1, NUP62CL, GIT1, CKAP2, SMC3, CEP57, NEDD1, TTL,
TTLL13, NUDCD2, NCOR1, CEP85, MAPRE3, ABRAXAS2, TOPORS, CFAP100, VPS4A, PLK3, TUBGCP5, HAUS5, RTRAF, RASSF1, TNKS, CSPP1, NUBP2, CHMP2B, CDC20, LUZP1, CUL3, STAG1, RAB11A, KASH5, TPPP,
TRAPPC14, DPYSL2, CFAP53, PLK5, SLC25A5, CENPV, PPP2CB, A0A4X1SYQ3, CETN1, RMDN1, CEP95, NEK6, HSF1, MAP10, SEPTIN1, ODF2, KIF14, NUMA1, SMC1A, TOPBP1, IK, DYNC1I1, RMDN2, HDAC3, MASTL,
EML1, CHMP1A, CTTN, NUP62, MCRS1, TADA2A, POLB, CEP250, MAP9, SGO1, CHMP4A, MTCL1, HECW2, BIRC6, UBXN2B, CALM3, PKP4, GOLGA2, EML2, FAM161A, ESPL1, CEP19, PPP2CA, ACADS, DDX11,
CEP104, MAPK15, POC1A, CDC14A, CDK5RAP2, DIAPH3, NIN, MAD2L1, KNSTRN, CEP63, TACC1, DYNC2I1, LOC102165761, NSMCE1, TUBGCP2, CKAP2L, TUBGCP6, CDK1, RALBP1, SPAG5, KANSL3, HAUS8, POC1B, TUBB1, PKD2,
UMOD, KAT5, TUBB3, CDC25B, UNC119, TUBGCP4, HAUS4, AURKA, PSRC1, MAD1L1, FIRRM, MAPRE1, NPM1, CENPE, TBL1XR1, RHOA, ALPK1, NEK2, BCCIP, CDCA8, CIAO1, GEM, SPDL1, DYNC1LI1, MISP,
MAPRE2
